GO term: peptide YY receptor activity
Species: Macaca mulatta
Database: Gene Ontology annotations
Description: Combining with gut peptide YY to initiate a change in cell activity.
Identifier: GO:0001601
Parent terms: is a neuropeptide Y receptor activity
Aspect: molecular function
Evidence codes: IBA biological aspect of ancestor; IEA electronic annotation

Genes annotated directly (4):
- NPY1R (neuropeptide Y receptor Y1): enables, IBA; IEA
- NPY2R (neuropeptide Y receptor Y2): enables, IEA; IBA
- NPY4R (neuropeptide Y receptor Y4): enables, IBA; IEA
- NPY5R (neuropeptide Y receptor Y5): enables, IBA; IEA
